# Severe early-onset axonal neuropathy due to MFN2 deficiency

Organism: Homo sapiens
Source: Orphanet rare diseases and associated genes

Severe early-onset axonal neuropathy due to MFN2 deficiency is a rare axonal hereditary motor and sensory neuropathy characterized by early onset (<10 years) progressive distal muscle weakness and wasting of the lower limbs and later, to a lesser extent the upper limbs resulting in foot and wrist drop, areflexia, skeletal deformities (kyphoscoliosis, pes cavus with flattening, joint contractures), mild sensory impairment with vibration sense reduced to a greater extent than pain, optic atrophy and hearing loss. Wheelchair dependence by adolescence is usual and respiratory impairment with diaphragmatic paralysis may develop.

Associated genes (1):
- MFN2 (mitofusin 2): disease-causing germline mutation(s)

Identifier: ORPHA:90118
Parent terms: is a Autosomal recessive axonal hereditary motor and sensory neuropathy
